ethanol oxidation
Homo sapiens, Harmonizome dataset GO Biological Process Annotations 2023

An ethanol metabolic process in which ethanol is converted to acetyl-CoA via acetaldehyde and acetate. (Gene Ontology, GO_0006069)

Link: http://amigo.geneontology.org/amigo/term/GO_0006069
Set type: biological process
Association: gene-biological process associations from curated gene annotations
Measurement: association by literature curation

Genes (8):
- ADH1B (alcohol dehydrogenase 1B (class I), beta polypeptide)
- ACSS1 (acyl-CoA synthetase short chain family member 1)
- ADH6 (alcohol dehydrogenase 6 (class V))
- ACSS2 (acyl-CoA synthetase short chain family member 2)
- ADH7 (alcohol dehydrogenase 7 (class IV), mu or sigma polypeptide)
- ADH1A (alcohol dehydrogenase 1A (class I), alpha polypeptide)
- ADH1C (alcohol dehydrogenase 1C (class I), gamma polypeptide)
- ADH4 (alcohol dehydrogenase 4 (class II), pi polypeptide)
